C11orf58 (Homo sapiens): relations recorded in curated interaction databases

C11orf58 interacts with A2M (IntAct/BioGRID/HPRD) [PMID 16169070, 21900206]; ACIN1 (BioGRID) [PMID 35831314]; AHCYL1 (BioGRID) [PMID 22939629]; AURKA (BioGRID) [PMID 32989298]; BAP1 (BioGRID) [PMID 35446349]; BMX (IntAct/BioGRID) [PMID 31980649]; BRD4 (BioGRID) [PMID 35987950]; BZW2 (BioGRID) [PMID 22863883]; CAVIN2 (BioGRID) [PMID 35831314]; CBX3 (BioGRID) [PMID 34079125]; CCNT1 (BioGRID) [PMID 22939629]; CEP126 (IntAct/BioGRID) [PMID 21900206]; CFTR (IntAct) [PMID 36012204]; CHORDC1 (BioGRID) [PMID 22863883]; DHX15 (IntAct) [PMID 24304693]; DUSP5 (BioGRID) [PMID 28675297]; EEF1D (BioGRID) [PMID 35831314]; EEF1G (IntAct/BioGRID) [PMID 21900206]; EGLN3 (BioGRID) [PMID 26972000]; EWSR1 (BioGRID) [PMID 24999758]; FBN3 (IntAct/BioGRID) [PMID 21900206]; FOXO1 (BioGRID) [PMID 36964488]; GDA (BioGRID) [PMID 22863883]; GNS (BioGRID) [PMID 22863883]; HADHA (BioGRID) [PMID 35831314].
C11orf58 interacts with HADHB (BioGRID) [PMID 35831314]; HLA-B (IntAct) [PMID 17353931]; HMGN5 (BioGRID) [PMID 26344197]; HNF4A (BIND) [PMID 14988562]; HSPA1A (BioGRID) [PMID 32687490]; HSPA1B (BioGRID) [PMID 32687490]; HSPA7 (BioGRID) [PMID 32687490]; HSPD1 (BioGRID) [PMID 22863883]; HYPK (BioGRID) [PMID 26344197]; IKBKE (IntAct) [PMID 17353931]; KPNB1 (BioGRID) [PMID 26344197]; KYNU (BioGRID) [PMID 22863883]; LDHA (BioGRID) [PMID 22863883]; MAP1B (BioGRID) [PMID 35831314]; MAP4K1 (BioGRID) [PMID 32640226]; MAP4K2 (BioGRID) [PMID 32640226]; MAP4K4 (BioGRID) [PMID 32640226]; MARK2 (IntAct/BioGRID) [PMID 19615732]; MBTPS1 (IntAct/BioGRID) [PMID 21900206]; MCC (IntAct) [PMID 17353931]; MYL6B (BioGRID) [PMID 22939629]; NAA40 (BioGRID) [PMID 33916271]; NAGK (BioGRID) [PMID 22863883]; NAP1L1 (BioGRID) [PMID 26344197]; NONO (BioGRID) [PMID 31815296].
C11orf58 interacts with NSD2 (BioGRID) [PMID 31248990]; OXCT1 (BioGRID) [PMID 22863883]; PARP1 (BioGRID) [PMID 35013556]; POLR2C (IntAct/BioGRID) [PMID 21900206]; PRDX6 (BioGRID) [PMID 22939629]; PRKN (BioGRID) [PMID 35987950]; PSMB2 (BioGRID) [PMID 22939629]; PSMB7 (BioGRID) [PMID 22939629]; PTMA (BioGRID) [PMID 26344197]; PTN (IntAct/BioGRID) [PMID 21900206]; RANGAP1 (BioGRID) [PMID 26344197]; RCN1 (BioGRID) [PMID 22939629]; RNF19A (IntAct/BioGRID) [PMID 21900206]; RPLP0 (BioGRID) [PMID 35831314]; RPLP1 (IntAct/BioGRID) [PMID 21900206]; SCRN1 (BioGRID) [PMID 22863883]; SEMA5B (IntAct/BioGRID) [PMID 21900206]; SET (BioGRID) [PMID 22939629]; SF3B1 (IntAct/BioGRID) [PMID 21900206]; SHC1 (IntAct/BioGRID) [PMID 21900206]; SLC44A1 (IntAct/BioGRID) [PMID 21900206]; SLX4 (IntAct) [PMID 19596235]; SMS (BioGRID) [PMID 22863883]; SNCAIP (IntAct/BioGRID) [PMID 21900206]; STAU1 (BioGRID) [PMID 36232890].
C11orf58 interacts with SUGT1 (BioGRID) [PMID 22863883]; TERF2IP (BioGRID) [PMID 34079125]; THRAP3 (BioGRID) [PMID 35831314]; TIPARP (BioGRID) [PMID 35439318]; TRA2A (IntAct/BioGRID) [PMID 21900206]; TRIM67 (BioGRID) [PMID 36215168]; UBE2O (BioGRID) [PMID 36273042]; WDR1 (BioGRID) [PMID 22863883]; WDR48 (IntAct/BioGRID) [PMID 19615732]; XRCC6 (BioGRID) [PMID 30585729]; ZBTB48 (IntAct/BioGRID) [PMID 21900206].